Organism: Homo sapiens
Source: DisGeNET, all sources
Class: Finding

Score 0.1 to 0.3 (123):
- ALPL (alkaline phosphatase, biomineralization associated)
- ATP7A (ATPase copper transporting alpha)
- CA2 (carbonic anhydrase 2)
- CASR (calcium sensing receptor)
- CAV1 (caveolin 1)
- RUNX2 (RUNX family transcription factor 2)
- CBS (cystathionine beta-synthase)
- CLCN5 (Cl-/H+ antiporter 5)
- CLCN7 (Cl-/H+ antiporter 7)
- COL1A1 (collagen type I alpha 1 chain)
- COL1A2 (collagen type I alpha 2 chain)
- COL2A1 (collagen type II alpha 1 chain)
- CTNND2 (catenin delta 2)
- CTSK (cathepsin K)
- CYP27B1 (cytochrome P450 family 27 subfamily B member 1)
- DCC (DCC netrin 1 receptor)
- DKC1 (dyskerin pseudouridine synthase 1)
- DUSP6 (dual specificity phosphatase 6)
- EXT1 (exostosin glycosyltransferase 1)
- EXT2 (exostosin glycosyltransferase 2)
- FGF8 (fibroblast growth factor 8)
- FGFR1 (fibroblast growth factor receptor 1)
- FGFR2 (fibroblast growth factor receptor 2)
- FOXE1 (forkhead box E1)
- FN1 (fibronectin 1)
- FOS (Fos proto-oncogene, AP-1 transcription factor subunit)
- GATA1 (GATA binding protein 1)
- GLE1 (GLE1 RNA export mediator)
- GNAS (GNAS complex locus)
- HABP2 (hyaluronan binding protein 2)
- HRAS (HRas proto-oncogene, GTPase)
- IDH1 (isocitrate dehydrogenase (NADP(+)) 1)
- IDH2 (isocitrate dehydrogenase (NADP(+)) 2)
- ANOS1 (anosmin 1)
- KRAS (KRas proto-oncogene, GTPase)
- LIFR (LIF receptor subunit alpha)
- LRP5 (LDL receptor related protein 5)
- NOTCH2 (notch receptor 2)
- NRAS (NRAS proto-oncogene, GTPase)
- OCRL (OCRL inositol polyphosphate-5-phosphatase)
- TNFRSF11B (TNF receptor superfamily member 11b)
- P4HB (prolyl 4-hydroxylase subunit beta)
- PARN (poly(A)-specific ribonuclease)
- PHEX (phosphate regulating endopeptidase X-linked)
- PLOD2 (procollagen-lysine,2-oxoglutarate 5-dioxygenase 2)
- PPARG (peroxisome proliferator activated receptor gamma)
- PPIB (peptidylprolyl isomerase B)
- PTEN (phosphatase and tensin homolog)
- PYCR1 (pyrroline-5-carboxylate reductase 1)
- SMS (spermine synthase)
- SOX9 (SRY-box transcription factor 9)
- SOX10 (SRY-box transcription factor 10)
- STAT3 (signal transducer and activator of transcription 3)
- TACR3 (tachykinin receptor 3)
- TERC (telomerase RNA component)
- TERT (telomerase reverse transcriptase)
- UROS (uroporphyrinogen III synthase)
- VCP (valosin containing protein)
- VDR (vitamin D receptor)
- WNT1 (Wnt family member 1)
- MOGS (mannosyl-oligosaccharide glucosidase)
- FGF23 (fibroblast growth factor 23)
- FZD4 (frizzled class receptor 4)
- ELP1 (elongator acetyltransferase complex subunit 1)
- TNFSF11 (TNF superfamily member 11)
- TNFRSF11A (TNF receptor superfamily member 11a)
- HESX1 (HESX homeobox 1)
- FGF17 (fibroblast growth factor 17)
- SEMA5A (semaphorin 5A)
- SLC7A7 (solute carrier family 7 member 7)
- USP8 (ubiquitin specific peptidase 8)
- TRIP11 (thyroid hormone receptor interactor 11)
- HS6ST1 (heparan sulfate 6-O-sulfotransferase 1)
- EIF2AK3 (eukaryotic translation initiation factor 2 alpha kinase 3)
- MINPP1 (multiple inositol-polyphosphate phosphatase 1)
- PLEKHM1 (pleckstrin homology and RUN domain containing M1)
- SEC24D (SEC24 homolog D, COPII component)
- TCIRG1 (T cell immune regulator 1, ATPase H+ transporting V0 subunit a3)
- SEMA3A (semaphorin 3A)
- CRTAP (cartilage associated protein)
- FBLN5 (fibulin 5)
- AGPAT2 (1-acylglycerol-3-phosphate O-acyltransferase 2)
- DKK1 (dickkopf Wnt signaling pathway inhibitor 1)
- LEMD3 (LEM domain containing 3)
- FLRT3 (fibronectin leucine rich transmembrane protein 3)
- NSMF (NMDA receptor synaptonuclear signaling and neuronal migration factor)
- TINF2 (TERF1 interacting nuclear factor 2)
- BSCL2 (BSCL2 lipid droplet biogenesis associated, seipin)
- SNX10 (sorting nexin 10)
- EFEMP2 (EGF-like fibulin extracellular matrix protein 2)
- MBTPS2 (membrane bound transcription factor peptidase, site 2)
- RTEL1 (regulator of telomere elongation helicase 1)
- IL17RD (interleukin 17 receptor D)
- WRAP53 (WD repeat containing antisense to TP53)
- TMEM38B (transmembrane protein 38B)
- YY1AP1 (YY1 associated protein 1)
- SLC29A3 (solute carrier family 29 member 3)
- NOP10 (NOP10 ribonucleoprotein)
- TENT5A (terminal nucleotidyltransferase 5A)
- CHD7 (chromodomain helicase DNA binding protein 7)
- NHP2 (NHP2 ribonucleoprotein)
- WDR11 (WD repeat domain 11)
- ZNF687 (zinc finger protein 687)
- PROK2 (prokineticin 2)
- FKBP10 (FKBP prolyl isomerase 10)
- CDH23 (cadherin related 23)
- P3H1 (prolyl 3-hydroxylase 1)
- USB1 (U6 snRNA biogenesis phosphodiesterase 1)
- CTC1 (CST telomere replication complex component 1)
- SPRY4 (sprouty RTK signaling antagonist 4)
- KISS1R (KISS1 receptor)
- WNT3A (Wnt family member 3A)
- GORAB (golgin, RAB6 interacting)
- ANTXR2 (ANTXR cell adhesion molecule 2)
- CYP2R1 (cytochrome P450 family 2 subfamily R member 1)
- PROKR2 (prokineticin receptor 2)
- SLC34A3 (solute carrier family 34 member 3)
- SGMS2 (sphingomyelin synthase 2)
- ANO5 (anoctamin 5)
- CAVIN1 (caveolae associated protein 1)
- CCDC141 (coiled-coil domain containing 141)
- IFITM5 (interferon induced transmembrane protein 5)
- FEZF1 (FEZ family zinc finger 1)

Disease: Increased fracture rate
UMLS: C3805574
